Leber congenital amaurosis 8
Danio rerio, Alliance of Genome Resources disease annotations

A Leber congenital amaurosis that is characterized by night blindness and thick unlaminated retinas and has material basis in mutation in the CRB1 gene on chromosome 1q31-q32.

Identifier: DOID:0110079
Synonyms: LCA8
Parent terms: is a autosomal recessive disease; is a Leber congenital amaurosis
Evidence codes: IEA electronic annotation

Associated genes (3):
- crb1 (crumbs cell polarity complex component 1): implicated via orthology, IEA based on CRB1 (Hsa), Crb1 (Mmu), crb (Dme)
- crb2a (crumbs cell polarity complex component 2a): implicated via orthology, IEA based on crb (Dme)
- crb2b (crumbs cell polarity complex component 2b): implicated via orthology, IEA based on crb (Dme)
